# Charlevoix-Saguenay spastic ataxia

Organism: Homo sapiens
Source: Alliance of Genome Resources disease annotations
Evidence codes: IAGP association of genotype and phenotype; IEA electronic annotation

An autosomal recessive cerebellar ataxia that is characterized by early onset of cerebellar ataxia, pyramidal tract signs and peripheral neuropathy, has material basis in homozygous or compound heterozygous mutation in the gene encoding the sacsin protein on chromosome 13q12.

Associated genes (2):
- ANKFY1 (ankyrin repeat and FYVE domain containing 1): implicated via orthology, IEA based on Ankfy1 (Mmu)
- SACS (sacsin molecular chaperone): implicated via orthology, IEA based on Sacs (Mmu), sacs (Dre) | implicated, IAGP

Identifier: DOID:0050946
Synonyms: ARSACS; autosomal recessive spastic ataxia of Charlevoix-Saguenay; SACS; SACS-RELATED CONDITION; spastic ataxia 6, autosomal recessive; spastic ataxia, Charlevoix-Saguenay type
Parent terms: is a autosomal recessive cerebellar ataxia; is a spastic ataxia
